# Dacryoadenitis

Organism: Homo sapiens
Source: DisGeNET, all sources
Class: Disease or Syndrome

Score below 0.1, mostly text-mined (8):
- IFNG (interferon gamma)
- CTSS (cathepsin S)
- ATN1 (atrophin 1)
- ICAM1 (intercellular adhesion molecule 1)
- IL5 (interleukin 5)
- TNF (tumor necrosis factor)
- KNTC1 (kinetochore associated 1)
- IL21 (interleukin 21)

UMLS: C0155223
